# histone H2AK119 ubiquitin ligase activity

Organism: Mus musculus
Source: Gene Ontology annotations
Aspect: molecular function
Evidence codes: IEA electronic annotation; IMP mutant phenotype; ISO sequence orthology

Catalysis of the transfer of a ubiquitin molecule to histone 2A at the lysine-119 residue.

Genes annotated directly (4):
- Pcgf3 (polycomb group ring finger 3): enables, IMP PMID:28596365
- Pcgf5 (polycomb group ring finger 5): enables, IMP PMID:28596365
- Rnf2 (ring finger protein 2): enables, IMP PMID:24034696
- Trim37 (tripartite motif-containing 37): enables, IEA; ISO

Identifier: GO:0140862
Synonyms: histone H2A-K119 ubiquitin ligase activity; histone ubiquitin ligase activity (H2A-K119 specific)
Parent terms: is a histone H2A ubiquitin ligase activity
